Organism: Homo sapiens
Source: Gene Ontology annotations
Aspect: biological process
Evidence codes: IBA biological aspect of ancestor; IDA direct assay; IEA electronic annotation; IGI genetic interaction; IMP mutant phenotype; ISS sequence or structural similarity; NAS non-traceable author statement; TAS traceable author statement

Genes annotated directly (105):
- ADAM17 (ADAM metallopeptidase domain 17): involved in, IMP PMID:21170088
- ADAMTSL2 (ADAMTS like 2): involved in, IMP (has input TGFB1) PMID:18677313; IEA
- ARID4A (AT-rich interaction domain 4A): involved in, NAS PMID:22984288
- ARID4B (AT-rich interaction domain 4B): involved in, NAS PMID:22984288
- ASPN (asporin): involved in, IDA PMID:17827158; IEA
- BAMBI (BMP and activin membrane bound inhibitor): involved in, IDA PMID:14660579; IMP PMID:19328798; IEA
- BCL9L (BCL9 like): involved in, IMP PMID:19328798; IBA
- BMP2 (bone morphogenetic protein 2): acts upstream of or within, IGI with TGFB1 (occurs in smooth muscle cell of the pulmonary artery; part of negative regulation of smooth muscle cell proliferation) PMID:28467929
- BRMS1 (BRMS1 transcriptional repressor and anoikis regulator): involved in, NAS PMID:22984288
- BRMS1L (BRMS1 like transcriptional repressor): involved in, NAS PMID:22984288
- CD109 (CD109 molecule): involved in, IDA PMID:16754747
- CDH3 (cadherin 3): acts upstream of or within negative effect, IMP (occurs in hair follicle) PMID:22696062
- CIDEA (cell death inducing DFFA like effector a): involved in, IEA; ISS PMID:17080483
- CILP (cartilage intermediate layer protein): involved in, IDA (occurs in cardiac ventricle fibroblast) PMID:29167509
- EID2 (EP300 interacting inhibitor of differentiation 2): involved in, IDA PMID:14612439
- EMILIN1 (elastin microfibril interfacer 1): involved in, ISS (occurs in aortic valve; part of aortic valve morphogenesis); IEA
- ENG (endoglin): involved in, TAS PMID:11382917
- FAM89B (family with sequence similarity 89 member B): involved in, ISS; IBA; IEA
- FKBP1A (FKBP prolyl isomerase 1A): involved in, IDA PMID:11583628
- GDF15 (growth differentiation factor 15): involved in, IDA PMID:25893289
- HDAC1 (histone deacetylase 1): involved in, NAS PMID:22984288
- HDAC2 (histone deacetylase 2): involved in, NAS PMID:22984288
- HSPA1A (heat shock protein family A (Hsp70) member 1A): involved in, IMP PMID:24613385
- ING1 (inhibitor of growth family member 1): involved in, NAS PMID:22984288
- ING2 (inhibitor of growth family member 2): involved in, NAS PMID:22984288
- INTS9 (integrator complex subunit 9): involved in, IMP PMID:36641752
- LDLRAD4 (low density lipoprotein receptor class A domain containing 4): involved in, IDA PMID:24627487; IMP PMID:24627487; IEA; IBA
- LEMD3 (LEM domain containing 3): involved in, IDA PMID:15647271
- LRRC32 (leucine rich repeat containing 32): involved in, IBA
- MIR101-1 (microRNA 101-1): involved in, IDA (part of negative regulation of vasculature development) PMID:27693460
- MIR106A (microRNA 106a): involved in, IGI with TGFBR2 (has input TGFBR2) PMID:22912877
- MIR140 (microRNA 140): involved in, IDA (has input TGFBR1; occurs in liver) PMID:23401231
- MIR142 (microRNA 142): involved in, IDA (has input TGFBR2; has input TGFB1; part of negative regulation of extrinsic apoptotic signaling pathway; has input TGFB1; part of negative regulation of epithelial to mesenchymal transition) PMID:26572508; IMP (has input TGFBR1; occurs in bronchial epithelial cell; part of cellular response to transforming growth factor beta stimulus) PMID:24558198
- MIR145 (microRNA 145): involved in, IGI with TGFB1 (occurs in aortic smooth muscle cell; causally upstream of negative regulation of extracellular matrix assembly; part of negative regulation of cellular response to transforming growth factor beta stimulus) PMID:25323858
- MIR17 (microRNA 17): involved in, IDA PMID:21145484
- MIR181A2 (microRNA 181a-2): involved in, IMP (has input TGFBR1; causally upstream of negative regulation of mesenchymal stem cell proliferation) PMID:22714950
- MIR18A (microRNA 18a): involved in, IDA PMID:21145484; IMP (has input TGFBR2; occurs in mesothelial cell of pleura; part of negative regulation of epithelial to mesenchymal transition) PMID:28131417
- MIR199A1 (microRNA 199a-1): involved in, IDA (part of negative regulation of extrinsic apoptotic signaling pathway) PMID:22821565
- MIR19A (microRNA 19a): involved in, IDA (occurs in fibroblast of cardiac tissue; has input TGFBR2; part of negative regulation of cellular response to transforming growth factor beta stimulus) PMID:27098600; IGI with TGFBR3 (occurs in epithelial cell; has input TGFBR3) PMID:29130787
- MIR19B1 (microRNA 19b-1): involved in, IDA (occurs in fibroblast of cardiac tissue; has input TGFBR2; part of negative regulation of cellular response to transforming growth factor beta stimulus) PMID:27098600
- MIR204 (microRNA 204): involved in, IGI with SMAD4 (occurs in lens epithelial cell; part of negative regulation of cellular response to transforming growth factor beta stimulus; part of negative regulation of epithelial to mesenchymal transition) PMID:23221074
- MIR20A (microRNA 20a): acts upstream of, IGI with TGFB1 (occurs in dermal microvascular endothelial cell; part of cellular response to hypoxia; has input TGFB1) PMID:31368162 | involved in, IDA PMID:21145484
- MIR27B (microRNA 27b): involved in, IDA (occurs in fibroblast of lung; has input TGFBR1; causally upstream of negative regulation of myofibroblast differentiation) PMID:28095798
- MIR29B1 (microRNA 29b-1): involved in, IDA PMID:26687115
- MIR302B (microRNA 302b): involved in, IMP (has input TGFBR2; part of negative regulation of cellular response to transforming growth factor beta stimulus; part of negative regulation of epithelial to mesenchymal transition) PMID:21490602
- MIR323A (microRNA 323a): involved in, IMP (occurs in pancreatic ductal cell) PMID:26908446
- MIR342 (microRNA 342): involved in, IDA (occurs in endothelial cell of umbilical vein) PMID:26857067
- MIR361 (microRNA 361): involved in, IDA (has input TGFB1; occurs in prostate stromal cell) PMID:31694982
- MIR372 (microRNA 372): involved in, IMP (has input TGFBR2; part of negative regulation of cellular response to transforming growth factor beta stimulus; part of negative regulation of epithelial to mesenchymal transition) PMID:21490602
- MIR373 (microRNA 373): involved in, IDA (has input TGFBR2) PMID:22158050
- MIR376C (microRNA 376c): acts upstream of, IMP (occurs in trophoblast cell; has input TGFBR1; part of negative regulation of cellular response to transforming growth factor beta stimulus; causally upstream of positive regulation of cell migration) PMID:23424236
- MIR424 (microRNA 424): involved in, IGI with TGFBR3 (occurs in epithelial cell; has input TGFBR3) PMID:29130787
- MIR490 (microRNA 490): involved in, IDA PMID:26714817
- MIR497 (microRNA 497): involved in, IMP (occurs in heart) PMID:29969696
- MIR498 (microRNA 498): acts upstream of, IDA PMID:30592286
- MIR520C (microRNA 520c): involved in, IDA (has input TGFBR2) PMID:22158050
- MIR9-1 (microRNA 9-1): involved in, IMP (occurs in fibroblast of lung; part of negative regulation of myofibroblast differentiation; has input TGFBR2; occurs in mesothelial cell; part of negative regulation of myofibroblast differentiation) PMID:26315535
- MIR93 (microRNA 93): involved in, IDA (has input TGFBR2) PMID:24606633
- MIR98 (microRNA 98): involved in, IMP (occurs in fibroblast of cardiac tissue; part of negative regulation of myofibroblast differentiation; has input TGFBR1) PMID:28251559
- MIRLET7A1 (microRNA let-7a-1): involved in, IDA (occurs in vein endothelial cell; causally upstream of negative regulation of cell migration involved in sprouting angiogenesis; has input TGFBR3) PMID:30467960
- MIRLET7B (microRNA let-7b): involved in, IGI with TGFBR1 (has input TGFBR1; occurs in pulmonary artery endothelial cell) PMID:24978044
- MIRLET7F1 (microRNA let-7f-1): involved in, IDA (occurs in endothelial cell of umbilical vein) PMID:28345812
- MIRLET7G (microRNA let-7g): involved in, IDA (occurs in endothelial cell of umbilical vein) PMID:24291274
- MTMR4 (myotubularin related protein 4): involved in, IMP PMID:20061380; TAS
- NKX2-1 (NK2 homeobox 1): involved in, IDA PMID:19293183
- OGT (O-linked N-acetylglucosamine (GlcNAc) transferase): involved in, NAS PMID:22984288
- PBLD (phenazine biosynthesis like protein domain containing): acts upstream of or within positive effect, IMP PMID:23687415
- PDPK1 (3-phosphoinositide dependent protein kinase 1): involved in, IDA PMID:17327236
- PEG10 (paternally expressed 10): involved in, IDA PMID:15611116
- PIN1 (peptidylprolyl cis/trans isomerase, NIMA-interacting 1): involved in, IDA PMID:19122240
- PMEPA1 (prostate transmembrane protein, androgen induced 1): involved in, IMP PMID:20129061; IDA PMID:24627487; IEA; IBA
- PPARA (peroxisome proliferator activated receptor alpha): acts upstream of or within, IDA (occurs in epithelial cell of proximal tubule) PMID:31611175
- PPARG (peroxisome proliferator activated receptor gamma): acts upstream of or within, IGI with TGFB1, BMP2 (occurs in smooth muscle cell of the pulmonary artery; part of negative regulation of smooth muscle cell proliferation) PMID:28467929 | involved in, IDA (occurs in smooth muscle cell of the pulmonary artery; causally upstream of negative regulation of smooth muscle cell proliferation) PMID:31023188
- PPM1A (protein phosphatase, Mg2+/Mn2+ dependent 1A): involved in, IDA PMID:16751101
- PRDM16 (PR/SET domain 16): involved in, IDA PMID:14656887; IMP PMID:19049980
- RBBP4 (RB binding protein 4, chromatin remodeling factor): involved in, NAS PMID:22984288
- RBBP7 (RB binding protein 7, chromatin remodeling factor): involved in, NAS PMID:22984288
- SAP130 (Sin3A associated protein 130): involved in, NAS PMID:22984288
- SAP30 (Sin3A associated protein 30): involved in, NAS PMID:22984288
- SAP30L (SAP30 like): involved in, NAS PMID:22984288
- SIN3A (SIN3 transcription regulator family member A): involved in, NAS PMID:22984288
- SINHCAF (SIN3-HDAC complex associated factor): involved in, NAS PMID:22984288
- SKI (SKI proto-oncogene): acts upstream of or within, IGI with TGFB1 PMID:15312649 | involved in, IDA PMID:12874272; IMP PMID:17054724; IDA PMID:17469184; IMP PMID:19049980; 2 more
- SKIL (SKI like proto-oncogene): involved in, IDA PMID:17469184; IDA PMID:19383336; IBA; IEA
- SKOR2 (SKI family transcriptional corepressor 2): involved in, IDA PMID:16200078
- SLC2A10 (solute carrier family 2 member 10): acts upstream of or within, IMP (occurs in artery wall) PMID:16550171; IMP (has input TGFBR2) PMID:26376865
- SMAD6 (SMAD family member 6): involved in, IMP PMID:19047146; IDA PMID:9256479; IEA
- SMAD7 (SMAD family member 7): involved in, IDA PMID:11278251; IDA PMID:12151385; IMP PMID:16601693; IDA PMID:17438144; 4 more
- SMURF1 (SMAD specific E3 ubiquitin protein ligase 1): involved in, IDA PMID:11278251; IDA PMID:12151385; IMP PMID:21791611; IEA
- SMURF2 (SMAD specific E3 ubiquitin protein ligase 2): involved in, IDA PMID:19255252; IMP PMID:21791611; TAS; IEA
- SNX25 (sorting nexin 25): involved in, IMP PMID:21266196
- SNX6 (sorting nexin 6): involved in, IDA PMID:11279102
- STRAP (serine/threonine kinase receptor associated protein): acts upstream of positive effect, IMP PMID:23687415 | involved in, IEA
- STUB1 (STIP1 homology and U-box containing protein 1): involved in, IMP PMID:15781469; IMP PMID:24613385; TAS
- SUDS3 (SIN3A corepressor complex component SDS3): involved in, NAS PMID:22984288
- TET1 (tet methylcytosine dioxygenase 1): involved in, NAS PMID:22984288
- TGFBR3: involved in, IEA
- USP15 (ubiquitin specific peptidase 15): involved in, IMP PMID:22344298
- VASN (vasorin): involved in, IDA (has input TGFB1) PMID:15247411; IMP (has input TGFB1) PMID:21170088; IBA
- VEPH1 (ventricular zone expressed PH domain containing 1): involved in, IDA PMID:26039994
- WFIKKN1 (WAP, follistatin/kazal, immunoglobulin, kunitz and netrin domain containing 1): involved in, IDA PMID:21054789; IEA
- WFIKKN2 (WAP, follistatin/kazal, immunoglobulin, kunitz and netrin domain containing 2): involved in, IDA PMID:21054789; IEA
- XBP1 (X-box binding protein 1): involved in, IDA (has input TGFB3; occurs in vascular associated smooth muscle cell; positively regulates vascular associated smooth muscle cell proliferation; has input TGFB1; occurs in vascular associated smooth muscle cell) PMID:26315405
- ZBTB7A (zinc finger and BTB domain containing 7A): involved in, IMP PMID:25514493
- ZNF451 (zinc finger protein 451): involved in, IMP PMID:24324267

Genes annotated directly: involved in, ISS; IEA (10):
- FBN1 (fibrillin 1)
- FBN2 (fibrillin 2)
- HTRA3 (HtrA serine peptidase 3)
- IL17RD (interleukin 17 receptor D)
- OVOL2 (ovo like zinc finger 2)
- SIRT1 (sirtuin 1)
- SPRED1 (sprouty related EVH1 domain containing 1)
- SPRED2 (sprouty related EVH1 domain containing 2)
- SPRY1 (sprouty RTK signaling antagonist 1)
- SPRY2 (sprouty RTK signaling antagonist 2)

Genes annotated directly: involved in, ISS (4):
DAND5, HTRA4, MIR15B, SPRED3

Shown not to apply (2):
- MECOM (MDS1 and EVI1 complex locus): involved in, IDA PMID:15897867
- PRDM16 : involved in, IDA PMID:14656887

Complexes and other annotated entities (1):
- SIN3A histone deacetylase complex, ES cell-specific variant: involved in, NAS PMID:22984288

GO term: negative regulation of transforming growth factor beta receptor signaling pathway
Any process that stops, prevents, or reduces the frequency, rate or extent of any TGF-beta receptor signaling pathway.
Identifier: GO:0030512
Synonyms: down regulation of transforming growth factor beta receptor signaling pathway; down-regulation of transforming growth factor beta receptor signaling pathway; downregulation of transforming growth factor beta receptor signaling pathway; negative regulation of TGF-beta receptor signaling pathway; negative regulation of TGFbeta receptor signaling pathway; negative regulation of transforming growth factor beta receptor signalling pathway
Parent terms: is a regulation of transforming growth factor beta receptor signaling pathway; is a negative regulation of transmembrane receptor protein serine/threonine kinase signaling pathway
Regulates: negatively regulates transforming growth factor beta receptor signaling pathway
